Organism: Homo sapiens
Source: miEAA, NPInter mature

microRNAs (3):
hsa-miR-409-5p, hsa-miR-613, hsa-miR-9-5p

microRNA set: NONHSAG004809
